# GOBP_REGULATION_OF_REGULATORY_NCRNA_PROCESSING

Organism: Homo sapiens
Source: MSigDB 2026.2.Hs, GO biological process

regulation of regulatory ncRNA processing

Members (15):
LIN28B, TGFB1, LIN28A, ZC3H10, STAT3, PRKRA, DGCR8, RIPK1, BCDIN3D, IL6, TARBP2, HOXB-AS3, TRUB1, BMP4, HNF1A

Exact source: GO:0070920
